Organism: Canis lupus familiaris
Source: Gene Ontology annotations
Aspect: biological process
Further genes annotated only to more specific terms: 999
Evidence codes: IEA electronic annotation

Genes annotated directly (3):
- FGFR4 (fibroblast growth factor receptor 4): involved in, IEA
- ERBB4 (erb-b2 receptor tyrosine kinase 4): involved in, IEA
- HTR6 (5-hydroxytryptamine receptor 6): involved in, IEA

GO term: positive regulation of signaling
Any process that activates, maintains or increases the frequency, rate or extent of a signaling process.
Identifier: GO:0023056
Synonyms: positive regulation of signalling process
Parent terms: is a regulation of signaling; is a positive regulation of biological process
Regulates: positively regulates signaling
Child terms with annotated genes: positive regulation of receptor recycling (5); positive regulation of signal transduction (913); positive regulation of hormone secretion (48); positive regulation of synaptic transmission (60); positive regulation of Wnt protein secretion (2)
